Organism: Homo sapiens
Source: Enrichr library Rummagene transcription factors
Set type: gene sets mined from supplementary tables of open-access papers
Resource: https://rummagene.com/

Genes (157):
CEACAM19, PICALM, SLC38A1, KCTD17, JTB, LYVE1, HBS1L, CLEC4D, CD55, TBC1D4, TREM2, RAB31, NBEAL2, TCN2, LRP8, SS18L1, GALNT3, TRPM2, OR10P1, PTGER2, PI16, RBM17, CCDC13, EPHX4, ARHGAP42,
CYP4F22, SLC4A4, RNF19B, PTGDR, EFHD2, ITPRIP, PPFIBP2, LAMA5, RAB13, ACSL1, PLP2, ADAM28, ANKDD1B, ADGRE2, ST6GALNAC2, BACH2, FHAD1, GBE1, SLC2A3, AIFM2, LIG1, C1QC, IL16, PATJ, NID2,
B4GALNT1, PSME2, NLRP3, RTCB, IKBIP, CD68, UST, KYNU, HK3, CORO1C, IL18RAP, ARAP1, FER1L6, MLF1, LRMDA, TXNRD1, MTURN, OLFM2, CARD14, PTPN1, WDR18, PTK2B, CLEC4A, TREML1, GPC4,
EID3, FGGY, AKR1B1, KLHL42, AP4M1, TNIP1, DTHD1, DES, MMP9, TNS2, AFAP1, RPRD1A, NFKB1, RND3, ARHGAP10, IL1B, SSH1, RALGDS, ATP6V1B2, TMEM65, TUB, GPR153, MOK, ALOX5AP, ACMSD,
EHD1, KCNMA1, SERPINE2, ENTPD1, CSRNP3, SCG2, SELP, DMKN, CPA4, EVI2A, ATP6V1A, RXRG, TSPAN18, SEPTIN3, SH2D1B, MINK1, KEL, RGS6, ETV3, CGN, MKS1, GFRA3, PDZD2, GNAO1, FZD6,
JAG2, ADGRG3, PLCD3, SPAG1, HOPX, D2HGDH, CSTA, SLC27A3, LRP6, SOAT2, BMERB1, CD81, F11R, SLC2A14, ADGRE5, RHBDF2, FN1, CSGALNACT1, ALDH3A1, BTBD8, SGMS1, MR1, AMBP, COL15A1, B4GALT1,
CLIC5, SDCBP, MRAS, VDR, ETS2, F5, CREB3L4

Gene set: PMC8020666-pnas.2015855118.sd09.xlsx-LPS 24 Macaque DRSG higherRes-Ensemble Gene Id IRF6
Study: PMC8020666
